Organism: Candida tropicalis MYA-3404
Source: Gene Ontology annotations
Aspect: biological process
Evidence codes: IEA electronic annotation

Genes annotated directly: acts upstream of or within, IEA (7):
CTRG_02267, CTRG_03240, CTRG_03547, CTRG_03551, PRP45, PRP8, SMX4

GO term: mRNA splicing, via spliceosome
The joining together of exons from one or more primary transcripts of messenger RNA (mRNA) and the excision of intron sequences, via a spliceosomal mechanism, so that mRNA consisting only of the joined exons is produced.
Identifier: GO:0000398
Synonyms: nuclear mRNA splicing, via spliceosome
Parent terms: is a RNA splicing, via transesterification reactions with bulged adenosine as nucleophile; is a mRNA processing
